WIF1
Homo sapiens, Harmonizome dataset Pathway Commons Protein-Protein Interactions

WNT inhibitory factor 1. The protein encoded by this gene functions to inhibit WNT proteins, which are extracellular signaling molecules that play a role in embryonic development. This protein contains a WNT inhibitory factor (WIF) domain and five epidermal growth factor (EGF)-like domains, and is thought to be involved in mesoderm segmentation. This gene functions as a tumor suppressor gene, and has been found to be epigenetically silenced in various cancers. [provided by RefSeq, Jun 2010] (NCBI Entrez Gene Database, 11197)

Link: http://www.ncbi.nlm.nih.gov/gene/11197
Set type: interacting protein
Association: protein-protein associations from low-throughput or high-throughput protein-protein interaction data
Measurement: association by data aggregation

Genes (7):
FZD1, ICOS, LRP6, RPL37, WNT1, WNT11, WNT7A
